mmu-miR-5102
Mus musculus, Enrichr library miRTarBase 2017

Set type: experimentally supported targets of a microRNA
Resource: http://mirtarbase.mbc.nctu.edu.tw/

Genes (68):
Actr10, Akr1d1, Arl6ip6, Atp10a, Atp10b, C8ORF34, Ca5b, Ccdc85b, Cd300a, Cdhr4, Chrna1, Commd7, Creb1, CXORF21, Cysltr1, Dclre1b, Dnajc3, Eid2b, Etv3, Gas2l3, Ggps1, Gprasp3, Irak1, Itsn1, Kcnd3,
Kcnj10, Marchf5, Mtcl2, Nanog, Ncf2, Neu3, Nfia, Ngfr, Nufip1, Pacc1, Padi2, Pigv, Ppp1r16b, Ppp2r1b, Prrc1, Tns1, Rgmb, Rtkn2, Rundc1, Scfd2, Sec23ip, Sema6d, Sfxn4, Slc12a8, Slc17a7,
Slc35d2, Slc9b2, Slc9d1, Sltm, Sumf2, Syt13, Tifab, Tmem151a, Tmem278, Tpmt, Ube2j2, Ubr1, Vezt, Wtap, Xaf1, Zfhx3, ZNF3, Zscan29
